Organism: Homo sapiens
Source: Gene Ontology annotations
Aspect: molecular function
Evidence codes: IBA biological aspect of ancestor; IDA direct assay; IEA electronic annotation; NAS non-traceable author statement; TAS traceable author statement

Genes annotated directly (2):
- DLAT (dihydrolipoamide S-acetyltransferase): enables, IDA PMID:20160912; NAS PMID:3191998; IDA PMID:9045657; IDA PMID:9242632; 3 more
- PDHX (pyruvate dehydrogenase complex component X): enables, IDA PMID:9242632; IEA

Complexes and other annotated entities (1):
- Mitochondrial pyruvate dehydrogenase complex, somatic variant: enables, IDA PMID:24534072

GO term: dihydrolipoyllysine-residue acetyltransferase activity
Catalysis of the reaction: N(6)-[(R)-dihydrolipoyl]-L-lysyl-[protein] + acetyl-CoA = N(6)-[(R)-S(8)-acetyldihydrolipoyl]-L-lysyl-[protein] + CoA.
Identifier: GO:0004742
Synonyms: dihydrolipoamide S-acetyltransferase activity
Parent terms: is a S-acetyltransferase activity; is a catalytic activity, acting on a protein
